islet amyloid polypeptide processing (GO:0034231)
Mus musculus, miEAA, GO Annotations indirect mature

microRNAs (1):
- mmu-miR-3103-3p
